Organism: Homo sapiens
Source: DSigDB
Evidence: ChEMBL activity

Targets (3):
- CDK4 (cyclin dependent kinase 4)
- CDC7 (cell division cycle 7)
- CDK9 (cyclin dependent kinase 9)

Compound: PHA-767491
